Organism: Homo sapiens
Source: ChEA3 tissue library, cervix
Content: genes co-expressed with the factor in samples of this tissue

Co-expressed genes (300):
FBXL6, NDOR1, TRMT2A, RHOT2, TELO2, PKN3, DUS3L, CLUH, PCNX3, E4F1, FASTK, UBALD1, HSF1, SIRT7, INPP5E, LZTR1, GPT, YDJC, LIME1, DPP7, TRAF4, LRRC45, ASPSCR1, TEPSIN, CAPN10,
CHTF18, TBL3, POLRMT, ZDHHC8, DUS1L, GIGYF1, SHARPIN, AJM1, MYBBP1A, RECQL4, BRAT1, TSPAN4, TRMT1, SCRIB, TAF1C, LRRC14, ARFGAP1, TIMM44, ZNF598, ZFTRAF1, B4GALNT4, GLI4, MIIP, DHX34, ZC3H3,
TRAPPC14, HAGHL, PAXX, TONSL, AP5Z1, ADCK5, RHBDD3, SLC2A8, RHBDL1, RPUSD1, RABL6, ICAM5, DCAF15, EME2, HIC2, ZNF707, THAP7, SLC16A3, CAPN15, PRR22, HDAC10, FSCN2, SLC7A5P1, SLC33A2, CPSF1,
KLHL17, NAPRT, IFRD2, DHX30, NT5C, LRFN4, TEDC2, ABTB2, FCSK, WDR90, RCE1, SLC4A2, GFUS, ARHGAP39, NPDC1, NCLN, CASKIN2, REXO1, PISD, HIP1R, MIGA2, FBXW9, ASPNAT, AMDHD2, ABCA7,
CDK10, AMH, RFNG, PHB2, WDR4, SLC52A2, ATP13A1, AXIN1, N4BP3, CLCN7, ERCC2, FSTL3, PGP, SLC26A6, DMPK, BOP1, ZNF276, RHPN1, DUSP8, PYCR3, PNKP, GPAA1, NSMF, KIFC2, GPS1,
NECAB3, ADAT3, DNASE1L2, COMTD1, ABCB8, STK11IP, PPP1R16A, MAPK12, ADM5, SGSM3, KMT5C, PRAP1, METRN, CCDC78, RNF123, TIGD5, TJAP1, NTN3, FAAP100, RP4-583P15.15, PRSS56, TRABD, TNK1, MCRIP2, PTGES2,
SPSB3, SPOUT1, TMEM161A, DGAT1, ZGLP1, PIM3, TOR2A, ATG4D, PIGQ, ATG2A, CRACR2B, NUBP2, CBARP, SCRN2, SLC26A1, PNPLA6, GMPPB, TSEN54, TRMU, MZF1, TMEM259, TOP3B, DXO, ZGPAT, AGER,
FZD9, UAP1L1, MAPK7, PKD1, MAPK8IP3, DHX37, TAS1R3, CYP2D8P, CBX2, PRMT7, SPPL2B, GRIN1, MYL5, TAF6L, UNKL, LRP5L, ABHD17A, ANKS3, LMF2, PPAN, CTU2, ESRP2, ANTKMT, MAFA, ABHD8,
SSBP4, HCFC1, ZNF335, CH507-42P11.8, NOTUM, AP5B1, TPRN, HGS, ANAPC2, PLEKHH3, CARNS1, TRMT61A, YJU2B, SLC25A22, GTPBP3, IRF2BP1, FAM53A, THEM6, BIN1, PCYT2, KIF26A, TYK2, JMJD4, FAM222A, FBXO46,
GPR137, HES4, ANKRD9, CYP2D7, ANKRD13B, SLC25A10, CACTIN, DECR2, PIEZO1, STRA13, C8orf82, MED15, KRABD3, MRPL38, SKIC2, DALRD3, FASTKD4, MCM5, ARVCF, ZFPM1, CILP2, URAHP, SLC66A1, CFAP119, PNPLA2,
GGN, MPP3, BBC3, DAZAP1, FLYWCH1, OPLAH, SSC4D, MUS81, USP19, ARHGEF17, LENG9, PELP1, DVL2, INTS1, SGSH, C1orf159, CEP131, FGFR4, XAB2, PUF60, NCKAP5L, PKDCC, THOP1, ATAD3B, DAGLA,
GLTPD2, TRIP6, EPOP, CLASRP, SEMA3B, UNC119, MAMDC4, TMEM132A, TPRA1, PKMYT1, PTDSS2, PHYHIP, ADAMTSL5, GNB1L, TMEM115, DVL1, NYAP1, SLC25A39, GAS2L1, TP53I13, RAC3, PLEKHF1, PUSL1, PWP2, HSF4

Transcription factor: SNAPC4 (small nuclear RNA activating complex polypeptide 4)
